Set: HP_SUBSARCOLEMMAL_ACCUMULATIONS_OF_ABNORMALLY_SHAPED_MITOCHONDRIA
Species: Homo sapiens
Database: MSigDB 2026.2.Hs, Human Phenotype Ontology
Description: Subsarcolemmal accumulations of abnormally shaped mitochondria. An abnormally increased number of mitochondria in the cytoplasma adjacent to the sarcolemma (muscle cell membrane), whereby the mitochondria also possess an abnormal morphology. [https://orcid.org/0000-0002-0736-9199]
Exact source: HP:0003548

Members (7):
- DNM1L (dynamin 1L)
- TWNK (twinkle mtDNA helicase)
- TYMP (thymidine phosphorylase)
- PNPT1 (polyribonucleotide nucleotidyltransferase 1)
- POLG (DNA polymerase gamma, catalytic subunit)
- SLC25A4 (solute carrier family 25 member 4)
- ISCU (iron-sulfur cluster assembly enzyme)
